# N6amt1

Organism: Mus musculus
Source: miEAA, miRTarBase mature

microRNAs (14):
mmu-miR-148a-3p, mmu-miR-148b-3p, mmu-miR-152-3p, mmu-miR-1896, mmu-miR-1950, mmu-miR-1960, mmu-miR-3087-3p, mmu-miR-3097-3p, mmu-miR-329-3p, mmu-miR-3470b, mmu-miR-3473c, mmu-miR-362-3p, mmu-miR-679-5p, mmu-miR-717
